Transcription factor: ZBTB3 (zinc finger and BTB domain containing 3)
Species: Homo sapiens
Database: ChEA3 tissue library, muscle
Content: genes co-expressed with the factor in samples of this tissue

Co-expressed genes (300):
MTFMT, CCDC198, ZNF557, IL12RB1, CYP1A2, TMEM116, NANOG, TAF8, FAM186A, CYP3A43, ZNF440, ZNF101, HCAR1, ZNF774, METTL2B, LRRC74B, AC156455.2, GSDMA, ZNF500, MTO1, SLC51A, MEIOC, ZNF383, LY9, ZBTB25,
ZNF70, SPIB, NOL9, PXMP4, SLC25A16, ACAP1, ZNF674, SH2D3A, TCEANC2, ZNF713, TRUB2, ZNF429, ZNF506, MYCBPAP, DNAAF1, COX18, PDZD7, FAM227A, TCF23, SLC35E3, FBXW12, ZNF527, MCF2L2, AFG2A, ZNF716,
LRRC57, ZNF554, FUT2, SLC60A2, CYP4F8, ZNF234, TMEM192, ZNF426, CHRNB4, SHPRH, MCPH1, TSPAN10, SCART1, ZNF264, SVOP, RAD9B, PPP5D1P, LYPD5, SPN, RP11-307A17.2, ZNF543, GABPB2, WDR97, ZNF250, HINFP,
ZNF283, SGK3, TMEM52B, PLPP2, ZNF347, C15orf40, ZNF891, RPS6KA5, GPALPP1, SFXN2, CHST12, NUGGC, RP11-58E21.1, NRDE2, TSEN2, SPP2, ZNF225, ZNF546, VTI1A, RP5-1000K24.2, CATSPER2, CTC-281F24.3, CFAP97D1, HYKK, RP1-76C18.1,
CRX, ZNF765, C2orf81, SANBR, P2RX5-TAX1BP3, ZNF382, KIR3DX1, DISP2, ZBTB8B, PEX26, NPFFR1, ZNF490, VWA5B1, VSIG1, PRSS27, LINC02210, XPNPEP3, MORN3, TSLIG3C, THAP6, EFCAB5, RP11-111M22.2, WDR17, LINC02898, C2orf92,
ABCC9, DLEU1, TTC22, FAAP24, PDE12, RP11-586D19.1, BCAS3, CTCFL, SLC27A5, CCL28, ZNF430, NCMAP, CNR2, SLC6A20, SCLY, AGBL4, ZNF570, ZNF549, ACKR2, TMEM236, CA5A, GPR37L1, MRPS17P1, AP5S1, UGT1A1,
GPR155, KIN, ZNF563, GOLGA8R, DNAI4, HAMP, CASP10, HTRA4, SLC22A20P, RP11-47I22.4, MTPAP, CEACAM8, ZNF665, ZC3H12D, NWD1, CAPS, PSMG4, MOGAT3, ICA1L, ZNF793, PCDHA9, ATG10, CLN3, ZNF493, ACOT11,
ZFP14, OPA3, CATSPERG, BCAS4, TOR1AIP2, DDX25, RP11-286N22.8, SLC24A4, AGXT, CCL22, ZNF766, CFAP221, TRAPPC2, NMUR1, H2BC26, ACSL6, RP11-124L9.1, INPP5B, COL28A1, BORCS8, SLC5A5, ACSF3, DPH6, SHISAL2A, F2RL3,
IKZF3, FAM221A, ZNF26, RP11-2I17.1, ZNF675, ZNF726, CEACAM22P, MYO15A, CASP14, NAPG, RP11-9J18.1, GRM6, RNFT2, SAG, SNX29P2, NIBAN3, ZNF233, PTPN7, AC010287.1, CPSF2, LRRTM4, EFCAB12, MPLKIP, SLC28A2, AC073333.1,
ZNF200, ZNF791, SLC52A1, CYB5R5, ZNF483, MSANTD1, ZNF808, RILPL2, ZNF268, CREG2, OTOA, SLC1A6, LLNLF-187D8.1, ZKSCAN3, NLRP12, WDR7, RP11-849H4.2, RP11-386I23.1, METTL8, ZNF7, SSTR2, ZNF445, PABPC1P11, C12orf60, EXOSC6,
GFOD2, SLC38A9, ADGRF1, PEX13, SACK1F, ZNF780A, YWHAQP5, SLFN12L, POU5F2, ARL17B, ZNF562, ALOX12P2, RP5-1063M23.3, ABCB9, CCDC38, ATAD3C, DNASE1L3, AGBL3, KIF6, ZNF844, OLA1P3, AP3B2, GALR1, OR7D2, EFCAB3,
GVINP1, RP11-124L9.2, TCEANC, TLR10, RP11-455G16.1, TTC7B, IZUMO1, CCDC158, NR5A2, ZNF431, CCDC30, PKD1L2, ATP9B, CYP3A5, RP11-526A4.1, SLC4A5, ATP6V0A2, ZNF169, PINLYP, IRGQ, PGPEP1, ICE2, RP1L1, WHAMMP3, UBXN2A
